gypc
Homo sapiens, Harmonizome dataset GeneRIF Biological Term Annotations

glycophorin C (Gerbich blood group). Glycophorin C (GYPC) is an integral membrane glycoprotein. It is a minor species carried by human erythrocytes, but plays an important role in regulating the mechanical stability of red cells. A number of glycophorin C mutations have been described. The Gerbich and Yus phenotypes are due to deletion of exon 3 and 2, respectively. The Webb and Duch antigens, also known as glycophorin D, result from single point mutations of the glycophorin C gene. The glycophorin C protein has very little homology with glycophorins A and B. Alternate splicing results in multiple transcript variants. [provided by RefSeq, Feb 2012] (NCBI Entrez Gene Database, 2995)

Set type: biological term
Association: gene-biological term associations from literature-supported statements describing functions of genes
Measurement: association by literature curation

Genes (2):
- GYPC (glycophorin C (Gerbich blood group))
- ZNHIT3 (zinc finger HIT-type containing 3)
